# lactose binding

Organism: Danio rerio
Source: Gene Ontology annotations
Aspect: molecular function
Evidence codes: IDA direct assay

Binding to lactose, a disaccharide of glucose and galactose, the carbohydrate of milk.

Genes annotated directly (1):
- grifin (galectin-related inter-fiber protein): enables, IDA PMID:18448074

Identifier: GO:0030395
Parent terms: is a disaccharide binding
